# spinocerebellar ataxia 28

Organism: Xenopus tropicalis
Source: Alliance of Genome Resources disease annotations
Evidence codes: IEA electronic annotation

An autosomal dominant cerebellar ataxia that is characterized by progressive ataxia, dysarthria, hyperreflexia, ophthalmoparesis, nystagmus and ptosis, and has material basis in mutation in the AFG3L2 gene.

Associated genes (1):
- afg3l2 (AFG3-like AAA ATPase 2): implicated via orthology, IEA based on AFG3 (Sce), AFG3L2 (Hsa), Afg3l2 (Mmu), YTA12 (Sce)

Identifier: DOID:0050977
Synonyms: SCA28; spinocerebellar ataxia type 28
Parent terms: is a autosomal dominant cerebellar ataxia
